increased atretic ovarian follicle number
Mus musculus, Mouse Genome Informatics, Mammalian Phenotype annotations of single-gene genotypes

increase in the number of degenerated immature ovarian follicles

Identifier: MP:0031239
Synonyms: elevated atretic ovarian follicle number
Parent terms: is a abnormal ovarian follicle number

Genes whose perturbation gives this phenotype (28):
- Abhd2 (abhydrolase domain containing 2): Abhd2<em1Lshko>/Abhd2<em1Lshko> PMID:34568325; Abhd2<em1Lshko>/Abhd2<+> PMID:34568325
- Acvr2a (activin receptor IIA): Acvr2a<tm1Zuk>/Acvr2a<tm1Zuk> PMID:7885474
- Bax (BCL2-associated X protein): Bax<tm1Sjk>/Bax<tm1Sjk> PMID:7569956
- Bmi1 (Bmi1 proto-oncogene, polycomb ring finger): Bmi1<tm1Brn>/Bmi1<tm1Brn> PMID:30906217
- Casp3 (caspase 3): Casp3<tm1Flv>/Casp3<tm1Flv> PMID:11356696
- Cdkn1c (cyclin dependent kinase inhibitor 1C): Cdkn1c<tm1Kat>/Cdkn1c<tm1Kat> PMID:10731669
- Cpeb3 (cytoplasmic polyadenylation element binding protein 3): Cpeb3<em1Gaoxu>/Cpeb3<em1Gaoxu> PMID:34930897
- Crybb2 (crystallin, beta B2): Crybb2<tm1Itl>/Crybb2<tm1Itl> PMID:25245288
- Esr1 (estrogen receptor 1 (alpha)): Esr1<tm1.1Mma>/Esr1<tm1.1Mma> PMID:10976058
- Esr2 (estrogen receptor 2 (beta)): Esr2<tm1Unc>/Esr2<tm1Unc> PMID:9861029; Esr2<tm1.2Pcn>/Esr2<tm1.2Pcn> PMID:18268329; Esr2<tm1.1Gust>/Esr2<tm1.1Gust> PMID:25848008
- Fmr1 (fragile X messenger ribonucleoprotein 1): Fmr1<tm1Usdn>/Fmr1<tm1Usdn> PMID:22470123
- Fos (Fos proto-oncogene, AP-1 transcription factor subunit): Fos<tm1Pa>/Fos<tm1Pa> PMID:1423615
- Foxl2 (forkhead box L2): Foxl2<tm1Tre>/Foxl2<tm1Tre> PMID:14736745
- Foxo3 (forkhead box O3): Foxo3<tm1.1Rdp>/Foxo3<tm1.1Rdp> PMID:12855809
- Fst (follistatin): Fst<tm1Alsc>/Fst<tm1Alsc> PMID:20032047
- Gnrhr (gonadotropin releasing hormone receptor): Gnrhr<Gt(181A6)Cmhd>/Gnrhr<Gt(181A6)Cmhd> PMID:20068010
- Irs2 (insulin receptor substrate 2): Irs2<tm1.1With>/Irs2<tm1.1With> PMID:17329594
- Kiss1 (KiSS-1 metastasis-suppressor): Kiss1<tm1Coll>/Kiss1<tm1Coll> PMID:17563351
- Kiss1r (KISS1 receptor): Kiss1r<tm1.1Lex>/Kiss1r<tm1.1Lex> PMID:22067321
- Nlrp2 (NLR family, pyrin domain containing 2): Nlrp2<tm1a(KOMP)Wtsi>/Nlrp2<tm1a(KOMP)Wtsi> PMID:28317850
- Nr2c2 (nuclear receptor subfamily 2, group C, member 2): Nr2c2<tm1Chc>/Nr2c2<tm1Chc> PMID:18174360
- Prkaa1 (protein kinase, AMP-activated, alpha 1 catalytic subunit): Prkaa1<tm1Sbj>/Prkaa1<tm1Sbj> PMID:35459945
- Scaper (S phase cyclin A-associated protein in the ER): Scaper<tm1a(EUCOMM)Hmgu>/Scaper<tm1a(EUCOMM)Hmgu> PMID:32510560
- Sox3 (SRY (sex determining region Y)-box 3): Sox3<tm1.1Lja>/Sox3<tm1.1Lja> PMID:14585968; Sox3<tm1Rlb>/Sox3<tm1Rlb> PMID:14981518
- Taf4b (TATA-box binding protein associated factor 4b): Taf4b<tm1Rtj>/Taf4b<tm1Rtj> PMID:17207475
- Tmco1 (transmembrane and coiled-coil domains 1): Tmco1<tm1Tsta>/Tmco1<tm1Tsta> PMID:29467381
- Vgf (VGF nerve growth factor inducible): Vgf<tm1Srjs>/Vgf<tm1Srjs> PMID:10433265
- Wdr11 (WD repeat domain 11): Wdr11<Gt(Ayu21-KBW205)Imeg>/Wdr11<Gt(Ayu21-KBW205)Imeg> PMID:29263200
